Organism: Homo sapiens
Source: TISSUES (Jensen lab), knowledge channel; confidence from 1 to 5
Aspect: BrendaTissueOBO

Genes annotated directly: confidence 4, UniProtKB-RC (9):
UPK2, IGFBP7, CD40, NANOG, TGFB1, CAPNS2, DEPDC1, STAU2, DSC3

Term: urinary bladder cancer cell
Cancer cell of the organ responsible for temporarily holding urine after it leaves the kidneys.
Identifier: BTO:0000362
